Regulon: NAC076 binding targets (part 2 of 2)
Species: Arabidopsis thaliana
Database: Plant Cistrome DAP-seq (O'Malley et al. 2016)
Family: NAC
Product: NAC domain containing protein 76
GEO sample: GSM1925603
Assay: DAP-seq on native, methylated leaf genomic DNA
Peaks: 11748
Target rule: peak summit from 1,000 bp upstream to 200 bp downstream of the gene start

Genes with a peak near their start, continued:
VPS34, AT3G49440, TMAC2, AHG2, AT3G10320, GAUT14, AT3G56410, SDP1-LIKE, AT3G59455, AT3G52320, AT5G03380, AT3G58290, AT4G38052, AT5G04000, AT1G09410, SYD, CIPK19, AT3G11370, PIRL6, AT3G23760, AT4G22265, VPS9B, AT5G37140, WOX11, VATG3,
SPP2, AT3G55160, AT4G02230, AT3G59840, AT1G31780, LCBK1, AT5G09430, AT4G16410, APG5, ADF5, AT4G27900, AT3G25572, HSFA7A, AT1G46840, TMN6, PE11, AT4G05540, AT1G28280, AT2G27390, CRT1b, PRA1.B3, HK5, AT3G21215, AT4G01230, AT5G25320,
AT4G37510, G18F, AT1G50890, AT3G25580, AT3G09960, AT4G32785, AT2G16018, TAPX, AT1G13820, AT1G63535, AT2G46170, AT2G43700, PHT1;5, AT5G19390, AT3G27860, BGAL8, AT2G38100, MSL6, AT1G74610, MP, PERK4, AT3G01513, AT2G43230, AT2G12646, SWEET12,
AT1G72590, AT3G04820, AT5G02830, PIRL3, AT1G73340, AT5G48660, AIG1, ATAUX2-11, AT1G59865, NAC2, AT2G31930, AT5G28730, AT2G21780, AT3G04900, AT2G32500, CRK11, CAM3, DAZ2, AT5G25330, AT3G10440, PDLP1, AT1G28880, GSNAP, AT5G01070, AT2G29040,
PUP1, AT1G77780, AT1G70030, AT1G19320, AT1G77480, PFC1, AT4G17560, AT5G56560, AT5G04700, AT3G15260, AT5G37920, AT2G39855, AT5G14210, AT1G11510, AT4G28460, AT2G47740, AT3G20280, AT1G70780, EXPA14, SNL1, AT1G79480, LIL3:2, AT5G35660, AT3G57950, NTF2A,
AT4G11580, RHC1A, CYP89A2, AT3G47660, AT1G29110, AT1G06090, DIN10, AT5G42490, CYSB, AT5G01320, AT1G25260, GlcNAc1pUT2, AT5G23535, IDH1, HCF173, AT4G38552, AT2G32070, AT5G16870, A/N-InvD, AT2G29670, AT5G55055, AT1G13930, AT3G53402, AT5G43560, AT3G11560,
AT1G08910, AT3G61960, AT1G14910, AT1G80940, NTMC2T6.2, AT4G39530, AT2G27130, AT1G59630, AT3G56360, FLA12, AT3G01030, EM1, AT5G05020, AT5G27920, SBTI1.1, AT3G22410, AP19, AT1G69523, AT4G21366, AT5G20440, AT1G29210, KOB1, AT2G20360, AT1G75640, COBL6,
AT5G15750, NAC042, AT5G46530, DJ1A, IRX15-L, AT2G36950, AT5G35950, HSFA3, AT3G63480, AT2G45390, AT5G54375, AT2G27090, RKD4, AT4G29905, CYCA3;3, PP2-A2, HB16, AT4G29420, AT1G27990, TRM6, AT1G22651, AT2G27740, AT1G57550, PSAH2, IAA18,
AT2G40270, ULI3, PKT4, AT3G55890, AT2G42290, WRKY50, AT1G17430, AT5G17380, AGL103, RID2, PLDALPHA3, TOPP6, IQD5, LCR76, BAT1, AT2G20030, PHS1, AT1G16860, AT1G22850, AT4G03200, E13L3, RER1B, AT5G28190, WIH3, AT1G80230,
RUS6, AT1G16650, AT2G05360, PIMT1, CHX6A, GER1, AT1G53023, CLE12, AT1G72620, AT1G50580, ACX2, AT3G15860, BPS1, AT1G65830, AT2G33796, EMB2423, RTM3, AT3G53170, AT3G49300, DEG9, AT5G55050, CYP707A2, ECT8, AT4G35670, DXPS1,
PRA8, AT5G16120, AT5G64500, AT4G31620, AT5G01740, AT3G09870, AT3G15610, AT3G16680, AT1G13470, RLP3, AT4G28330, UBA 2, ICK5, ETG1, LHT7, AT2G24370, LCR32, AGL55, AT2G45010, PERK10, AT1G03990, MEE48, ROPGEF3, CSI1, CBL7,
ABCB18, OPT5, AT1G25480, ARV1, AT2G30850, AT2G03250, AT1G09176, AT2G29430, AT1G73760, AT3G17750, AT5G52270, CEP3, AT1G04500, AT3G22690, AT3G30705, AT1G61740, AT5G64450, AT4G37170, PIR121, AT1G19310, AT3G01572, AT2G16580, AT2G22795, AT3G01085, AT1G79470,
AT1G80470, PIF7, ALDH3H1, MIR827, AT1G29200, AT2G20500, AT3G51265, AT5G60650, AT4G38050, GLIP1, AT1G74410, AT5G38700, AT1G74820, AT1G19170, KPL, UPS1, VFB2, AT4G18540, AT1G10330, RTM2, AT2G42450, cycp3;1, ftsh10, AT2G45040, AT1G75200,
AT4G16008, AT5G23390, AT4G23915, AT1G49830, AT3G61300, AT3G42150, RBCS2B, BME3, AT1G32160, TRM34, PUM22, AT3G51190, AT3G06880, AT2G45590, AT1G71290, AT1G66420, AT4G25740, AT1G57565, SVL4, PUR7, MYB83, AT4G36420, WAK5, ARPC3, AT5G38270,
AT5G07135, WHY1, AT1G26720, ACP1, UKL3, PYL7, AT1G30050, Tic20-IV, UGT85A1, AT5G22545, AT5G59050, AT5G47590, PWD, AT2G29790, AT4G38870, AT1G05990, AT3G11415, RLP24, AT3G50835, AT5G09850, THH1, AT3G45740, AT5G13340, ILR2, AT5G14560,
AT1G28700, AT1G62840, LCR2, CHX21, AT5G03090, AT5G55950, AT4G27875, AT1G20110, AT3G53810, CAT4, AT1G13640, AT5G16070, AT5G38390, AT2G27730, SAUR15, LSF1, AT1G49280, AT3G59460, AT2G05790, AGP21, AT5G26180, LIF2, AT5G12100, AT5G57400, AT1G31080,
AT3G11380, AT5G28320, CRK16, AT1G69430, AT3G57450, RLP7, ESK1, AT4G16920, WRKY75, PRA1.A3, EMB2217, AT1G32880, AT4G31070, AT4G08730, AT1G77560, RALFL20, ARF23, AT1G21790, SNRK2-8, AT2G27410, AT5G65180, CBF2, AT1G65130, AT2G24170, DPD1,
AT1G34570, AT2G22580, RKD2, AT3G20160, AT1G20530, MIR169h, AT2G46850, AAC3, iPGAM2, AT5G40470, AT3G62590, AT3G13800, AT5G18920, DWA3, AT1G63750, AT5G65030, AT2G28960, emb2742, SCRL13, AT1G11100, NTMC2T5.1, AT4G01700, AT2G29250, AT5G61190, AT1G60750,
CDSP32, UBQ10, NRT2.6, AT4G21700, ROPGEF1, AT1G60505, AT1G25472, APX3, AT4G21260, AT1G10320, AT3G24840, AT1G17620, FIM1, AT3G14170, AT1G63855, AT4G26460, MBF1A, AT4G26880, ABI2, NF-YB8, LEA, AT3G27630, MYB46, AT2G02410, AT3G55190,
ESP, AT1G34520, AT1G75550, AT3G15534, MRPL11, AT4G34950, WRNEXO, AT1G73900, PSB28, AT1G43630, AT3G12775, AT5G37310, AT1G27470, AT2G20362, HIR2, AT2G34380, AT4G09440, AT1G50470, AGT2, MCM5, AT5G01800, VSR7, HEXO3, AT1G49110, PUM21,
SYP112, MIR393b, AT5G14995, APG8A, AT1G20920, IPT2, AT5G48510, AT5G07340, AT2G38255, AT1G75070, GGPS2, AT5G65920, AT2G35420, AT5G41500, AT5G62780, AT4G19006, PGSIP3, AT4G39670, AT4G05260, WRKY17, AT1G01100, MAMI, AT3G48275, CYP76G1, CESA4,
AT4G25780, MGD1, AT1G77890, PRR9, AT3G50400, AT4G20250, AT5G11830, EMB2271, AT2G16019, MIR158a, PRA7, CYP86C3, DAA1, AT3G18840, ABCF4, AT1G52110, AT2G18193, AT1G50870, AT1G59453, APT1, AT4G19440, AT4G39300, RLP55, AT5G14550, AT3G49480,
ENODL9, AT2G34890, AT5G36240, AT3G03405, CRL, CXE5, AT5G64010, AT5G18780, AT3G02750, AT3G61035, AT5G55330, ENODL20, AT1G28610, ATSRL1, AT2G25052, AT2G22940, AT5G48205, AT1G78140, AT3G04330, AT1G62760, UGE3, AT1G33500, CYP96A8, CRK8, AT3G46260,
SPL10, AGL105, LAC17, AT1G01730, CRK14, PDV2, AT5G58000, CPK31, AT4G26055, SAL2, LCR, AGL52, NYC1, AT1G21080, AT3G04200, VSR5, LCR54, AT1G30755, AT1G70960, XTH10, AT3G23390, AT4G05270, CRK36, AT3G50290, AT1G51410,
AT5G10660, AT1G01870, sks16, AT1G75290, RR18, AT3G15220, AT4G37175, AT1G12960, AT4G28200, PMT1, SUT2, LCR60, AT1G53930, AT3G05746, AT1G61610, GRXC1, LHCB4.3, PLIM2b, SNF7.1, AT3G56510, UGT73B4, AT1G61440, PHT1;9, PER64, DCP1,
AT3G07115, ROPGEF7, AT2G28090, HB2, NBP35, arpc2b, SARA1A, AT1G31935, AT3G25200, AT3G13600, AT4G22160, AT5G23840, PRA1.A2, AT4G17780, AT1G61360, ATG18B, FLS5, CYP88A3, AT3G02590, AT1G16225, AT1G31960, AT1G12000, AT1G54230, AT3G07820, AT3G22720,
AT3G49970, AT2G38500, KCS19, AT1G69460, AT3G53040, IRX14, SQS2, AT1G63100, AT5G18030, AT1G64020, AT5G44375, AT3G52630, AT1G75870, HDG7, GSTU7, AT3G19790, PMZ, MPK9, ABC4, MIOX2, AT1G11110, AT5G14990, AT1G74910, AT5G11990, AT1G51970,
NOA1, RKP, AGL87, AT3G56050, AT5G55460, AT1G77260, AT2G37750, AT1G65110, OFP3, AT1G77770, AT2G44090, AT1G52650, AT1G63530, VAB2, AT5G51920, SS4, ARAB-1, NUDT8, AT5G09560, CRR28, LCB1, BXL2, AT1G50120, AT3G20650, SCP2,
PYD4, AT1G60525, FUM2, AT5G64030, PMT2, AT3G51700, AT1G59850, EDA5, AT5G62150, AT4G13840, AT5G25430, IQD18, LIN2, AT4G33920, SE, AT4G15970, ISU1, CRK15, CYP704B1, AT5G42050, AT4G10820, AT1G43600, AT5G49060, AT1G32930, IDA,
AT4G00975, AT5G09280, AT2G17723, AT3G28580, AT5G59060, ABCF2, AT4G18090, GFAT, AT3G51320, AT3G53650, AT2G44070, AT3G46720, AT2G40860, APY1, AT4G35030, SS3, AT1G73750, DIR6, AT5G59070, ABCB11, ATL1F, AT5G09290, AT5G05985, AT5G37930, AT2G36570,
AT1G52820, AT4G05060, NACA5, DREB2C, AT5G48190, AT1G53640, MC9, AT4G18100, AT2G46375, HB-7, AT1G52490, NTRC, AT1G27690, AT1G29640, AT3G58210, AT4G40000, DOGT1, AT4G20860, AT5G24510, RLP23, CYP89A7, AGO3, AT1G17160, AT1G16905, AT5G41774,
EDA14, MEE69, AT2G44730, CHLM, AT2G47880, DOF4.7, G3Pp2, AT1G05960, AT4G19160, AT5G40970, AT1G21480, AT2G46735, IAA31, ADF4, AT3G03610, AT3G06890, ROC4, AT3G54625, AT3G28610, AT3G09320, CEP2, RPK1, AT1G05510, ARP4A, AT3G45510,
AT3G06220, AT5G53380, AT4G21240, AT3G58440, PLT2, AT4G11700, ENDO5, AT3G56590, RWA1, AGL97, AT3G12545, PAP1, AT1G29660, IRX6, CYP81D5, AARE, AT1G19620, AT1G34050, NdhT, AT5G22190, AN, PUX3, AT5G28910, AT2G42190, SUC9,
MPK7, AT1G75650, AT5G54930, AT5G48740, AT5G60530, Nek7, UGT89B1, AT3G22104, AT2G21640, BCCP2, U49.1, AT2G03660, AT3G25545, AT3G26580, AT1G50000, AT4G28300, AT4G33610, AT4G28370, AT4G31530, AT4G17990, RK3, MIR164a, AT3G53320, CLPB3, PGR7,
AT5G03390, OPT3, AT3G02390, AT5G14602, AT1G09650, CSLB01, AT1G33090, WAKL5, AT4G04404, AT1G70650, PLA2-GAMMA, AT4G00752, VEL1, AT3G01961, RAP2.4, ABO6, SAMBA, AT4G04260, AT4G11680, AT1G09310, PTR4, AT3G52260, AT4G32930, SDH7, AT1G23052,
AT3G21338, AT2G36500, UBP25, WRKY51, AT1G23530, AT4G30872, AT3G04545, AT3G61720, MMZ1, AT3G24216, AT-HSFA5, AT1G28160, AT5G36260, AT1G10690, CPL2, RPT5B, HAC12, AT4G22470, AL7, UGT76D1, AT4G12170, ALIS1, CYP98A9, AT5G56690, AT5G57820,
AT1G68526, AT5G10620, AT3G14520, AT2G39870, CRK30, AT4G31398, TUA2, AT2G20780, AT4G17098, BBX10, AT1G49032, CPK16, AT3G51250, AT2G40450, AT3G15770, AT1G34420, CEL5, AT4G36580, TCH4, HOL2, ASML2, AT4G26370, AT5G18910, PELPK2, AT1G79570,
AT2G41200, AT5G01120, AT3G53550, MAP65-9, AT2G42485, AT3G29300, AT1G22660, FBD1, AT1G66510, ROD1, AT3G12850, scpl20, SIP4, AT3G14360, AT1G65560, MIR167c, FUS12, NAC058, AT3G21781, CYP71B13, AT3G50640, AT3G09980, AT5G37540, IBR5, AT2G38900,
IRX3, AT5G10730, AT3G57940, AT5G11027, DRH1, CYP76C2, AT3G02840, NRAMP2, emb2444, RPL, MYB26, AT3G56580, AT1G09400, AT1G62520, AT3G19530, IRT3, AT3G13930, AT1G09870, AT2G29820, AT3G24250, AT4G21780, AT4G34780, AT2G12461, CID7, AT1G26410,
AT5G35631, AT1G72800, GMI1, MEE23, AT3G57790, AT3G43750, AT5G12110, CAX1, AT2G43160, THA1, AT2G17845, AT1G53010, AT2G30220, DFB, DRP4A, AT4G31615, AT1G63010, AT5G27850, IRX15, AGP9, SPDS3, PYL2, AT3G06000, CRK6, HIS1-3,
AT1G27700, LAS, AT4G22320, AT4G21705, BGAL12, AT2G15300, AT4G37420, AT1G48220, AT3G49810, REM22, AT4G22370, AT5G42203, AT1G28860, AT3G23880, AT5G43440, CUL3B, GSL09, AT3G20200, AT5G40960, AT4G19370, AT2G41610, AT3G19508, AGC1.5, AT5G60520, UBP11,
AT1G72645, AT5G39480, SGR2, AT4G00780, DOX1, AT1G53705, AT5G18755, HDA18, AT5G47440, CXE18, ATCHX5, VIM5, AT5G22960, AT2G21980, AT3G23270, LHCB2.3, AT1G34580, GNA1, TRM14, AT1G79030, CESA9, AT1G10810, AT5G26130, AT4G28140, AT5G55840,
AT1G29465, AT5G37220, AT4G23580, FRD3, ILR1, AT3G55920, AT1G23180, HMGB3, AT4G38560, AT2G33390, AT2G36440, AT1G63570, OBP4, AT2G47560, AT1G24430, AT3G44955, ABCC13, AT1G79630, AT5G36280, AT1G24580, RTFL10, AT3G60110, RLP54, AT3G48840, MIR398c,
AT1G50270, AT5G18970, AO1, AT2G07020, LPAT3, A7, CYCD7;1, AT1G27000, sks18, AT3G18680, CDG1, AT4G16930, PSKR2, AT4G28150, AT3G51360, UGT76C1, AT4G38860, AT3G06460, AT1G35420, AT4G16745, AT1G56085, AT1G71300, AT1G14240, AT1G23250, AT3G60410,
AT1G63520, AT1G80290, MLP168, NACA3, AT3G53010, RL5, TCP24, AT3G13898, AT1G20520, AT1G56380, AT3G01316, AT1G45688, AT4G29710, AT3G09950, RBL4, TGG2, AT2G33190, AT1G22570, AT3G18180, GRP19, AT1G75600, AT1G32140, AT1G04501, AT5G65290, ERH3,
AT1G69860, SLK2, AT4G36470, AT5G62900, AT2G29360, AT1G27070, AT4G36560, AT4G32440, AT5G66390, AT4G26582, EDA31, AT2G35430, LCV2, RING1, AT1G73480, AT1G26970, AT3G05905, TSO1, CNBT1, CKS, AT4G31460, AT4G37080, AT2G03750, LRE, CHR34,
AT2G24390, PRPL11, AT3G19240, AT5G55100, UCP3, AT5G41550, MOS2, AT5G25420, AT1G34110, AT1G53660, AT5G36080, AT3G46070, AT4G12735, ABCB1, scpl28, AT5G51180, AT3G49890, AT3G27230, UBQ9, AT1G56060, RNS3, UMAMIT36, AT5G42010, AT5G37200, TLP3,
AT3G56810, ARO4, ATOEP16-4, AT3G01570, AT1G30670, AT3G19940, AT3G28900, TPS02, AT1G33925, AT5G67640, TPX2, AT3G20490, AT1G61770, AT4G19570, AT4G33170, AT1G75800, CLT1, AT5G26250, AT1G48870, AT5G44345, PSD2, AT2G45530, AT3G54130, AT5G35640, CHX20,
AT2G35120, ABCA3, AT3G16930, AT4G26940, ERCC1, AO4, AT3G06780, MYB31, UMAMIT28, AT1G11800, AT5G53050, NPC4, AT2G34230, AT3G05320, AT3G61790, AT1G55690, AT5G55970, PROPEP5, AT5G35160, LTL1, AT4G26170, AT3G18450, HSFB4, AT5G25040, AT1G70550,
AT3G50620, AT4G02760, AT2G37200, AT3G04903, CRK40, SYTB, HIPL2, AT5G57080, AT1G28680, BGAL9, AT3G56760, SRS, AT5G40750, AT2G23110, 3BETAHSD/D1, AT2G16020, AT1G78620, AT3G57960, ABCB3, AT1G77930, AT3G48510, CPL5, AT3G48020, AT2G40990, AT2G36854,
AT4G08530, SNC1, AT2G32320, AT1G30830, AT1G52540, PUP6, AT4G29030, AT5G01734, CYP71A25, AT2G05430, AT1G67856, AT1G20800, SNI1, AT5G58750, CYP704A1, AT1G32760, AT5G48385, AT4G29450, AT5G56890, UGP1, AT2G35605, AT4G25290, AT2G18370, AT2G34170, PHOT1,
AT2G19120, AT3G60960, AT5G53588, AT3G24615, AT1G64120, AT1G03660, AT3G11285, AT5G06010, AT3G50030, AT3G22030, AT1G16858, AT2G19300, AT2G26850, CAX6, NDP1, AT5G48940, AT1G55240, SK6, AT5G54865, AT5G03668, AT5G40690, AT1G70720, AT5G49900, AT3G57540, AT2G27790,
AT1G49832, AT1G65780, LCR38, CAO, VAP27-1, CRF12, AT4G19360, AT1G50980, MYB88, AT2G20970, AT1G22480, AT5G54370, AT1G70380, AT1G22700, AT1G14260, AT1G66130, BAG1, CDC20.1, RRP41, IPMI2, MAP2B, MYB120, AT2G44940, AT1G53550, AT1G58245,
BEH1, GH9B15, AT2G15740, GASA2, AT1G52450, AT1G16950, AT4G04972, AT1G77932, NRPD2A, AT4G36790, DI21, AT4G00600, AT2G29870, AT3G18670, AT5G42420, AT2G41190, AT3G10460, BZIP49, SCRL23, ELF5A-3, RLP36, BAM1, AT4G12190, CLPC1, AT5G54940,
AT2G02970, ATG2, SIM, AT3G02670, ACHT4, AT3G04150, AT4G18900, KRP6, TED6, EDA24, AT5G39940, SMAP2, CKB3, AT4G39290, AT3G60070, AT3G05450, AT5G02460, AT2G48080, eIF6B, AT4G31010, AT4G22250, YKT61, AT2G29300, AT2G05320, AT4G24420,
AT3G05350, AT2G21760, AT4G37295, ENA, AT1G50220, EC1.2, CDC20.5, AT5G46640, AT2G35070, AT2G43890, AT3G45680, CYSA, HWI1, AT2G30550, AT3G49190, PYL3, AT3G49320, AT4G39952, XTH19, AT1G10050, PHT1;8, AT1G31460, AT5G53490, CNGC7, AT4G33560,
NAC006, AT5G13880, AT4G08555, AT4G22754, ISI1, AT5G51540, ADS4, DBP1, AT5G03900, AT5G24316, EMB1270, AT4G16040, AT3G28540, AT3G51580, AT3G59170, AT4G05265, AT3G05170, AT5G39430, AT1G13310, AT1G24530, AT1G35330, CESA6, AT1G50690, AT5G51360, AT2G31700,
AT3G58420, LON4, PPR336, EXO70G2, PPa5, MIR172d, CCH, MSL5, AT3G45670, AT5G18850, AT1G02670, AT2G28870, AT4G00560, AT4G03285, AT5G04910, AT1G53820, AT5G46490, MPK20, AGP6, AT1G23710, AT1G45240, AT2G22270, APTX, AT1G33670, RPS14,
AT1G34575, AT1G20240, TRM31, UBC33, RALFL24, AT2G37160, PRMT6, ARP2, BHLH100, AT2G43340, NIMIN1, HO4, AT5G14470, MAPKKK5, MYB115, LBD25, AT1G32920, AT5G67140, PRB1, ATMYC1, AT1G78820, PHB4, AT1G43010, LUL2, ALS3,
OPT2, SRF4, AT1G79190, AT3G46890, EMB2719, AT2G12900, IDH-V, FUT10, EMF1, NOL, AT1G64130, MEB1, AT3G57930, AT1G06830, AT1G26800, AT1G55070, AT5G49280, UGT73C6, AT5G60330, PAB1, NHO1, AT3G54780, AT1G08340, AT5G04480, MAP1B,
SYP61, MKK5, GATA16, AT2G37840, AT3G48240, MC6, EIF4A1, PDK1, RPD1, AGL51, RLM3, AT3G09540, AT4G37710, AT1G65570, DRP4C, AT4G33150, HCD1, RTNLB13, AT3G11395, SK19, AT5G61050, AT5G37430, AT1G09300, BLH3, AT1G26270,
DREB19, AT1G52315, AT5G58980, AT3G21000, AT1G74360, AT1G02760, CTL2, AGL89, GLE1, AT1G80250, AT2G02660, AT3G01324, AT1G75280, AT5G54820, ABCA7, AT1G26430, MES1, CID6, AT1G12990, SPPL2, AT1G12211, AT3G46920, PUM9, HB30, AT5G37050,
AT1G02710, AT2G02720, AT3G21660, AT5G52780, AGL30, AT3G03400, AGC2-1, AT1G29580, AT5G05945, AT5G43020, CYP96A14P, KIS, DRP5A, AT5G57640, AT4G39838, AT4G16550, CYP71B38, UNE9, U6-26, AT4G31810, AT3G58530, AT2G31390, ckl12, AT2G19890, AT2G16405,
ASL1, AT4G12731, AT2G24330, AT4G39345, AT5G24870, AT5G01215, AT3G44590, SAUR20, RLK1, AT4G29630, AT2G43930, AT4G13918, AT1G13920, AT1G11850, AT3G44755, RPN12b, UNE12, XIF, AT3G06035, AT4G37409, AT3G04600, PI, AT5G16810, AT2G19920, AT1G13850,
AT2G02900, ATMAP65-6, AT1G14688, MBD4, AT2G22660, CYP78A6, CAN, AT2G30930, AT3G11510, AT4G14225, AT5G16286, AT4G04980, AT1G56045, AT1G60700, AT3G59260, ATMAK3, SPP1, AT1G64680, AT2G24410, AT1G34490, ARO1, AT1G53370, AT3G58730, AT5G37420, RR16,
PDX1.2, ARI12, AT3G03620, AT3G27640, AT4G05310, JAC1, AT5G16300, PKS2, SRC2, AT5G57670, GCL2, NAC046, AT3G21755, AT3G12540, AT3G56891, AT4G27880, ILL5, AT2G18330, AT5G55830, AT5G17847, AT3G45210, AT5G07810, AT4G27595, ABCB17, AT3G46050,
AT2G29030, SPL7, AT3G08530, PDLP8, AT1G64107, AT4G28811, POP2, AT1G64625, CHR1, HA7, AT2G28270, CARA, AT3G47180, AT1G15850, AT3G22770, AT1G58602, AT2G43250, AT1G05270, AT5G43400, AT3G06640, DCAF1, AT4G13620, ARI16, AT5G44578, AT3G05935,
AT5G53590, AT3G13410, AT2G10260, MHK, CRK12, NIA1, RLM1, AT5G62420, AT5G15200, CT-BMY, AT5G07800, WRKY40, ORC1B, DAZ1, AT3G26880, WAK3, AT5G67040, AT3G48400, AT5G44690, MMH-1, NAC070, GRXS13, CRD1, AT1G77790, AT5G39460,
AT4G03630, AT2G25360, ERF2, AT5G53020, ERL1, AT1G64010, EXPA10, AT1G07500, AT2G44360, AT2G17710, PDS1, C2, PIMT2, GUS2, AT5G59110, AT3G13662, HVA22J, AT2G34530, BHLH101, IAA10, PERK9, AT4G29250, AT1G16770, AT1G30660, ACS8,
ANNAT4, AT3G56320, NTL, AT1G76780, ATK3, AT2G02880, AT3G12420, NAC041, AT1G34060, AT2G29780, AT1G76600, SUS6, GulLO7, YUC8, CLE20, AT5G40720, AT1G50575, AT3G51690, AT3G21210, AT1G23570, AT5G25550, LCR41, AT2G30925, AT3G05858, AT5G14890,
RHB1A, AT5G47920, TRFL1, AT3G25597, AT4G28450, CYP705A2, AT3G45760, CKL6, AT5G14850, AOX1B, AT1G70250, PDCB4, AT4G23590, AT1G42120, AT2G18270, CEN2, AT1G29020, ECA4, AT1G13485, CYP89A9, DPA4, AT4G19820, AT5G06930, AT5G22791, AT2G34540,
AT2G23060, UNE18, AT3G07195, CRK27, AT5G14730, AT1G28000, EMB1895, AT1G23520, AT2G10340, AT4G38840, RABC2A, AT4G20095, EMB3123, AT5G38386, NAC010, JRG21, AT3G09550, TBL19, XRCC3, AT2G12475, AT2G02890, AT4G11560, RMR1, RALFL19, AT3G17740,
AT3G10986, AT5G35730, AT3G05150, AT1G21695, AT3G53490, EXPA12, cPT9, GTE2, AT1G11684, AT1G64050, AT3G16610, LCR55, AT2G15128, AT3G25550, AT1G80030, AT2G24040, AT2G20921, AT3G29630, AT1G63206, AT4G30650, AT1G23460, APX5, AT5G60080, AT1G31550, ATBRXL2,
AT2G38350, AT4G37820, NAC053, AT5G62970, ATUBC2-1, TRP1, AT2G42960, AT5G59250, AT4G25770, AT2G28605, RLP48, RBOHB, AIP3, PERK11, GATA23, AT3G27200, AT1G74830, AT1G09794, AT2G02370, EP1, MC5, AT5G42210, AT5G57610, TOC64-V, AT4G05240,
AT3G25130, LGO, AT5G28010, AT1G07190
